GO term: regulation of heart morphogenesis
Species: Danio rerio
Database: Gene Ontology annotations
Description: Any process that modulates the frequency, rate or extent of heart morphogenesis.
Identifier: GO:2000826
Parent terms: is a regulation of animal organ morphogenesis
Regulates: regulates heart morphogenesis
Aspect: biological process
Evidence codes: IMP mutant phenotype

Genes annotated directly (7):
- adcy6a (adenylate cyclase 6a): acts upstream of or within, IMP PMID:39347817
- adcy6b (adenylate cyclase 6b): acts upstream of or within, IMP PMID:39347817
- corin (corin, serine peptidase): acts upstream of or within, IMP PMID:40992551
- cpsf6 (cleavage and polyadenylation specific factor 6): acts upstream of or within, IMP PMID:36800428
- ddx3xa (DEAD-box helicase 3 X-linked a): acts upstream of or within, IMP PMID:41393511
- rangrf (RAN guanine nucleotide release factor): acts upstream of or within, IMP PMID:33032360
- ttll10 (tubulin tyrosine ligase-like family, member 10): acts upstream of or within, IMP PMID:40992551
